Relations of Homo sapiens BTF3P11 in MSigDB transcription factor motif sets, through Pathway Commons

BTF3P11 has its expression controlled by NR1H4; PAX2; REPIN1; TCF12; TFAP4; VDR.